Compound: GW416981X
Species: Homo sapiens
Database: Probes & Drugs

Targets (12):
- CLK4 (CDC like kinase 4): inhibitor; biochemical pActivity 5.83
- CDK1 (cyclin dependent kinase 1): inhibitor; biochemical pActivity 7.72
- CDK2 (cyclin dependent kinase 2): inhibitor; biochemical pActivity 6.23
- IKBKE (inhibitor of nuclear factor kappa B kinase subunit epsilon): inhibitor
- CSNK2A3 (casein kinase 2 alpha 3): inhibitor; biochemical pActivity 6.32
- MELK (maternal embryonic leucine zipper kinase): inhibitor
- CSNK2A1 (casein kinase 2 alpha 1): inhibitor; biochemical pActivity 6.32
- CDK16 (cyclin dependent kinase 16): inhibitor; biochemical pActivity 6.02
- CSNK2A2 (casein kinase 2 alpha 2): inhibitor; biochemical pActivity 6.61
- CDK3 (cyclin dependent kinase 3): inhibitor
- CDKL5 (cyclin dependent kinase like 5): inhibitor; biochemical pActivity 5.89
- TGFBR2 (transforming growth factor beta receptor 2): inhibitor; biochemical pActivity 5.73
